RVH421SKINFV1
Homo sapiens, Harmonizome dataset DepMap CRISPR Gene Dependency

Melanoma cell line (Cancer Dependency Map)

Link: https://depmap.org/portal/cell_line/ACH-002461
Set type: cell line
Association: gene-cell line associations by sensitivity of cell line to gene knockdown
Measurement: relative cell proliferation

Genes (398):
STAU1, TRADD, STYXL2, RBCK1, FGD1, ITGA5, TAB2, SIAH1, PEA15, LRCH1, ARHGEF12, KLK6, HAS1, IER2, MYO1B, PIF1, ZFAND2A, DOCK7, MYO1C, SCAF8, PURB, ZNF281, ARSG, CEBPB, RXRB,
OR8H1, SCP2, SLC39A1, BCAR3, CATIP, LPIN3, CD93, HSD17B4, CUL4B, PEG10, GTSF1, DUSP4, TPRX1, ZNF799, DMTF1, PLA2G2D, CERT1, PLXNB2, JAKMIP1, INPPL1, MARK3, TPK1, GSTCD, ARMH3, RASSF3,
LRCH3, WDFY2, NR1H2, ZNF729, SEPTIN9, SNAI2, FIGLA, PEX2, BSG, MAGEA1, EPHB2, TRO, KIF2A, LPAR1, CISD1, CDH8, OTULIN, FUBP3, AGO3, PGAM4, PARVG, RIC8A, SIX2, SULT2A1, VMAC,
TGM6, PTPN1, RSU1, PRDX1, MAP3K7, COL17A1, TMEM100, TOMM5, TCTA, OR10H4, OR2Y1, ACOX1, SERTAD4, PEX12, ANKS1B, PDE1B, GLIPR1, TUBA8, OR8H2, TMOD2, ARR3, ZNF680, SIVA1, CRYAA, RAB11B,
JPH2, SLFN14, NKX2-2, SHISA9, ARID4B, RAG1, SLC35F5, DUSP6, SACK1F, TTC28, UBL7, HIF1AN, NABP2, RNF31, NXF3, HMMR, BNC2, SYBU, GPD1L, TFPT, FZR1, HOXC12, CCNF, TTC23L, CFHR3,
GBP2, TWF2, CCDC120, PPCDC, ELAVL4, POMC, OR2M3, OR2T5, MISP, SAMD9, RAB33B, HSPB1, DCSTAMP, DECR2, SCUBE3, EGLN1, PRSS36, CD300LB, TXLNB, AMPD1, PCDHGA9, ATAD5, HBZ, GRIK2, PROM1,
SPTLC2, STK40, TXNDC15, ETV6, PRR5, BIRC2, NEURL1B, ATRNL1, SOCS3, TUBB6, OR11A1, KLHL27, ZNF264, GNG7, ZIC1, PDCD4, HTN1, OR8I2, BAX, ADAM8, RSBN1, PGP, SLC39A5, KANK3, ANGPTL4,
TRAF3, PANX2, MBLAC2, PBRM1, ABCC9, TEAD1, BMP4, ZBTB49, DIAPH3, ZNF587B, WDR44, KRT72, SP6, CNKSR1, LIMS2, MYD88, MLH3, ANP32D, ZBTB7A, PTGER1, TNR, ESCO1, ZNF791, SLC25A43, COP1,
ZNF853, ZFP36L2, ZNF565, UBE4B, FN3KRP, OR1M1, DET1, SRSF12, SH2D4A, IKBKG, KLC1, PPME1, NFAT5, CPSF4L, STAB1, FLRT2, GIT2, B3GNT6, FTL, DBH, ABHD18, DEFB131A, DYNLL2, OR8U1, SNX20,
RNASE8, INPP5J, SLC20A1, KRTAP12-2, PTGFRN, CCN5, OR1J4, GCC1, C2CD4A, KANSL1L, SCLT1, RNASE6, PRKAR1A, IQSEC2, GAN, SYNGR3, TRMT44, OR2L5, ACER3, GCLC, SIGIRR, FAM186B, GNA13, ARHGAP30, ACTN1,
BCAS4, ANKRD17, TSPO2, FOXD3, MOB3C, ELAPOR1, ESYT2, PTCHD4, LCMT1, ZNF443, LRP1, CBX3, HORMAD2, LCK, POU4F3, SACS, C3orf38, OR4A16, CERS2, TOMM34, FLNA, SCAND3, TEAD3, TMEM167B, SIGLEC7,
ZNF611, TFE3, RFESD, PAPLN, PTPRS, MARK2, CLEC18A, NEXN, LDHAL6B, G6PD, CPNE1, NMNAT1, ASIC1, PGM3, PTPRJ, PI4KB, MOB3B, NFE2L2, CAP2, MAFF, ARID1A, LIPH, SP7, TBCCD1, GRB7,
MND1, GARIN6, CLDN1, LRRC26, TIPE1, STK4, CREB5, GSTT2B, ERCC6L, OR5T3, ZDHHC7, TMOD3, DEAF1, TRAF2, ZC3H3, GBE1, ACR, TSPAN32, BCAR1, SLC25A19, SGMS1, SIX1, PPP6R3, ZNF709, ANO8,
PRPH, ELMO2, GUCA2B, S100Z, IQUB, MBLAC1, IGIP, USP17L10, TIGD3, FAM163A, CD3D, CHST6, HRH1, MYO16, POPDC2, OR8G5, ALDH16A1, C19orf33, MLLT1, CMKLR2, FOXM1, CTC1, PCDHB1, FYB2, CTH,
ZNF213, OR52K2, PDK1, LHCGR, PRR23A, FAM170A, DCAF11, MSN, TTLL12, TRIP11, WFDC10B, OTUB1, ACOT13, CLEC2L, CXCR1, USP44, MSH3, WFIKKN1, RAB3IP, FMNL3, PKN2, TRIO, KRT20, PPP1R9A, OSCAR,
MTUS2, VPS4A, OR2T4, CABP5, MRM1, SNX11, IGFBP6, SMAP1, SIN3B, SLC17A2, KIF12, ALDH4A1, FLII, SLC7A5, HSPA2, SIDT1, TSLP, ABCC12, PHACTR4, GLRX, SAXO5, CHCHD10, AKAP4
